Kinase: EPHA2 (EPH receptor A2)
Organism: Homo sapiens
Source: KEA3, prePPI library
Content: binding partners predicted by PrePPI

Interacting proteins (662):
AP2M1, CHUK, HESX1, GRB7, APC, CCND1, GJC1, BMPR2, ARHGAP35, TRIB1, SFN, HOXB9, F7, TTN, TGFB1, SOCS3, KALRN, WNK2, MPP1, CDK18, ITGB5, FOXF1, STK38L, MSX1, SMAD7,
MAPK8IP2, PDGFB, ALX4, SMARCAD1, SLC25A41, NEXN, YWHAQ, MPZL1, EPHB3, PILRB, DVL2, MYLK2, TCF7L2, HOXC8, CNKSR3, EPHB6, ESR1, HEY2, RAF1, HIF1A, EPHB4, ARAF, EFNA3, BRCA1, CDK17,
MAPK7, PAK6, STAT3, DAPK3, EEF2, VDR, JAK2, PDGFRA, ABL2, MAPK4, TBXT, BMP7, ILK, BLK, CSK, CIT, ZFP36L1, NOG, ITK, CTNNB1, ACVR2B, ZBTB14, PKM, JAK3, MAP3K1,
NOTCH2, F3, CDK4, MAP3K5, SLA, CDK2, PTGS2, FGFR1, PRKAA1, CD8B, SIX1, SMAD1, CITED1, RIPK1, ANGPT2, PRSS3, SOCS1, TIE1, BCAR1, KLF4, ATXN1, PSKH1, CCNG1, RD3, HSPA4,
PHKG2, ROR2, RIPK2, MAPK9, SHD, PIM3, PAK2, DDR1, CXCL8, FGR, QKI, CDX4, FBLIM1, USH1G, CSF1R, ITGAV, RNF2, JAG1, ACTN4, TYK2, HOXA6, FLT1, NF1, CSNK1A1, IRAK1,
SHB, SRC, LIF, HDAC9, LIMK1, FOXA2, ITGA5, PRKACA, ZAP70, ZMIZ1, SMO, PSME2, ITGA4, LAMB1, EXT1, ACVRL1, CER1, TNFSF11, EFNB1, SHC3, CDH5, FOXC1, ARX, ETS1, CDC37,
IL31RA, NKX2-5, HCK, VASP, GRB10, EPHB1, EPHA7, BMPER, SAMD5, MAP3K6, TGFBR2, NTRK3, CCL2, TRIB3, BTRC, LIMK2, MIB1, ESR2, CXCL10, DYRK1B, KIT, LRRK2, MAP4K4, MYH9, CLDN4,
CDKL1, EPS15, ERBB3, ROCK1, EPHA5, CDH13, ALX1, DUSP10, PTK7, FRS2, SIK2, ABI3, PAK3, EN1, MAP3K7, MAP2K3, ALX3, DLL4, ABL1, RPS6KA3, SS18, C3, GRK1, COL7A1, LMNA,
AP2A1, TEAD4, PCDH12, SOX17, EFNA2, STK11, PDX1, ERBB4, CELSR1, HNF1A, TNK2, FGFR3, EIF4EBP1, MBD3, CDK5R1, EPHA2, CCN1, CEBPB, GRK5, TBX3, CDK9, SHROOM3, RUNX1, PML, MOS,
FLT3, NKX3-1, TEX14, FASLG, PRRX1, UBD, KDM6B, INSR, GLI3, HSP90AB1, PRKCZ, MSN, NUAK2, SIX2, PVR, EPHA8, MAP3K11, SOX2, RYK, CCM2, TEC, GRK2, MRPS35, LMTK3, STYK1,
HOXB6, CUL7, NOTCH4, CIMAP3, TP63, DVL1, MAPK12, PTPN1, CAV1, SH2D5, TNF, PYGO2, BRAF, IRAK3, NR4A3, AKT2, SIX4, SOX7, VCL, SRMS, GLI1, PIK3R2, DDR2, MYO1E, CCL26,
MIDN, YWHAZ, PPP2CA, GOLIM4, LAMC2, EOMES, SIK1, CSNK2A3, CD8A, MAFF, LCK, DAB2, CSNK1E, IL12B, ERN2, WT1, AMOTL2, MATK, BCL10, VPS4B, COL12A1, FGFR4, GPX1, MAPK8, CD2AP,
VARS1, CCL24, GDF2, HTT, AMOT, ARAP1, MARK2, ITGA3, CUL3, CDC42BPA, PLK1, FGFR2, CDX2, TENM4, TNFRSF12A, CCNE1, LMTK1, RET, TLX2, CSRNP1, EPHA1, TNFAIP1, MICALL1, FLT4, TAOK2,
ITGB3, PROX1, KAZALD1, ASZ1, CSNK2A2, CEBPA, PLXNA2, CCNA2, CRKL, HOXD1, JUNB, GSK3B, EYA2, ITGB1, GATA4, SNCA, AKT1, VHL, NPR1, EIF2AK3, BAG3, TXNRD1, KDR, EFNA1, EPHA4,
KPNA3, APOA1, PTK6, BMP4, ACP1, ROS1, TIAM1, SHH, CASP8, PLK3, EPB41L5, MST1R, SMAD2, SRPX2, ECSIT, SOCS5, TJP1, IRS2, NOTCH1, HHEX, POMK, DCLK1, ACVR2A, CDK5, PRKCD,
APP, FYN, HDAC5, TXK, SERPINE1, STK3, IRAK2, HEXIM1, F2RL1, UBP1, LATS2, TP73, ITGA2, POU4F1, RASA1, FUT8, SSR3, EDN1, SCAMP3, YWHAG, TNFRSF1A, NPHP1, RPGRIP1L, PAK4, TWSG1,
HOXA1, ACVR1, HECTD1, YWHAH, ACTN1, PXN, CCNB1, HES7, EFNB3, CDK6, AMH, NUAK1, CSNK1D, IGF1R, MESP2, FGF2, LEF1, GSK3A, TSC2, SFRP2, EFNA4, SYK, PTK2B, SH2D2A, ADRB2,
PF4, MARK3, HOXA13, ACVR1B, DLX6, GNA11, ANKK1, MLKL, PLK2, IL1B, SUMO2, PRKCA, PTPRJ, RELA, ANGPTL4, GUCY2D, AGT, EZR, ERBB2, FN1, MET, MIXL1, MAP3K20, TMEM17, ATM,
PRKAR1A, VEGFA, MYC, TMEM185A, UBE4A, TNIK, ECM1, PTPN11, PTPN2, ADM, CLTC, INSRR, HOXB7, EPHB2, EPHA6, SELE, ICAM1, MAP2K1, CCR1, HES1, PIM1, SCYL3, NUDT9, HOXB5, HOXC5,
CCNT1, GLI2, FES, CDH1, ELAVL1, MINK1, BMX, MESP1, MAP3K9, CITED2, HOXB8, INPPL1, C5, TMEM216, LHX1, FRK, CD276, ROBO4, EPHA3, CBLC, EFNB2, NDUFA13, GATAD1, IL6ST, NTRK2,
CFL1, PTPRR, ZEB2, POU5F1, SOX18, RPS6KA1, MAP3K10, FLNA, KLK3, CCND3, TNNI3, CD8B2, EFNA5, PDLIM7, DCLK2, SGPL1, SCYL2, SH3PXD2B, ABI1, ARAP3, CXCL3, EGFL7, NCK2, MERTK, LSM7,
LCP2, ROCK2, HOXB1, DAG1, WNT3, FANCD2, ARRB2, GIPC1, BMPR1B, DDHD2, LTK, DSCAML1, RPS6KA4, LAMB3, CSNK2A1, SMURF1, MAPK3, IRS1, PLK4, PDPK1, HBEGF, PIK3R3, EPS8, TAS2R7, STK35,
MUSK, VASH1, YWHAE, CHST11, GBX2, IL6, VCAM1, ULK1, YWHAB, PTK2, DGKD, STK25, CNKSR1, PAX7, NTRK1, TGFBR1, STK24, PKN1, TRIM28, JAK1, OXSR1, MNX1, AP2S1, EP300, ALOX12,
HSF1, PTPRM, PLAU, NOTO, FOXH1, PTPRF, MAPK6, AGGF1, ROBO1, PAK1, MAPK1, AXL, CDK1, TNK1, CX3CL1, ARHGEF18, STAT1, ID3, ENG, CBL, GAB2, TP53, S100A2, TCF7L1, SHC1,
TIPARP, OSTF1, SH2B2, THBS1, NF2, CCL11, DDX3X, NPM1, WNT3A, HDAC1, IHH, SMAD3, SAMSN1, AP2B1, YES1, RB1, ROR1, GRB14, TCF15, NODAL, MARK4, ALK, BTK, MAP2K7, ANXA3,
MAPKAPK2, APOE, FKBP1A, HDAC7, NFKB1, THY1, TBX6, CD7, PTEN, NCK1, CDK8, TRAF6, SLIT2, SRF, SH2B3, TEK, GRB2, RPS6KB1, BMPR1A, PDGFRB, FER, PROP1, AAMP, SAMD11, RBL1,
EGFR, VAV2, TRIM15, LYN, VEGFC, EPHA10, AJUBA, STK40, MAP3K3, GSC, PIK3R1, HSP90AA1
